# MP:0012729 abnormal common carotid artery morphology

Organism: Mus musculus
Source: Enrichr library MGI Mammalian Phenotype 2017
Set type: genes associated with a phenotype

Genes (9):
Mrtfb Pax3 Fbln1 Crk Sema3c P2rx4 Chrd Chd7 Six1
